Organism: Homo sapiens
Source: Enrichr library PhenGenI Association 2021
Set type: genes mapped to variants associated with a trait
Resource: https://www.ncbi.nlm.nih.gov/gap/phegeni

Genes (26):
RFESDP1, ENPP2, SLC25A3P1, MIR6069, C10orf120, IZUMO3, ELAVL2, ETAA1, RGS6, MIR143, HMOX1, OPA1-AS1, CCN3, LOC101928236, CCNL1, LRP8, CARMN, RAC1P6, TFEC, LINC00881, DPPA2P3, IPMKP1, LPAR3, DNMT3AP1, DMBT1L1,
CPXM2

Set: Smoking Cessation
